Organism: Drosophila melanogaster
Source: Gene Ontology annotations
Aspect: biological process
Evidence codes: HMP high-throughput mutant phenotype; IDA direct assay; IGI genetic interaction; IMP mutant phenotype; NAS non-traceable author statement; TAS traceable author statement

Genes annotated directly (18):
- Sry-delta (Serendipity delta): involved in, IGI with bcd PMID:7958928; IMP PMID:7958928
- pum (pumilio): involved in, TAS PMID:11858839
- exu (exuperantia): involved in, IGI with mira PMID:16905128
- mir-184 (mir-184 stem loop): involved in, IMP PMID:19619497
- nanos (nanos): involved in, TAS PMID:10494038
- bcd (bicoid): involved in, TAS PMID:10494038; IDA PMID:24637116; IDA PMID:35363606
- RasGAP1 (Ras GTPase activating protein 1): involved in, TAS PMID:10494038
- didum (dilute class unconventional myosin): involved in, HMP PMID:15166158
- psq (pipsqueak): involved in, HMP PMID:15166158
- MED31 (Mediator complex subunit 31): involved in, IMP PMID:18083158
- swa (swallow): involved in, IGI with mira PMID:16905128
- ksr (kinase suppressor of ras): involved in, TAS PMID:10494038
- slp1 (sloppy paired 1): involved in, NAS PMID:11839291
- Mkrn1 (Makorin 1): involved in, IMP PMID:31978041
- stau (staufen): involved in, IGI with mira PMID:16905128
- mira (miranda): involved in, IMP PMID:16905128
- dos (daughter of sevenless): involved in, TAS PMID:10494038
- rump (rumpelstiltskin): involved in, IMP PMID:18234721

Further genes annotated to more specific terms (89):
osk, Kots, glo, CSN5, Pka-C1, vls, bowl, fs(1)N, Kr, trk, sqd, kni, msps, tll, CG7483, fs(1)M3, Shc, mago, cnk, vas, gus, scrib, bru1, armi, Hrb27C,
dlg1, Dg, aub, capu, Hsp83, spn-E, Vps36, smg, Pat1, Moe, csw, Dsor1, sqh, qin, Grip75, DCP2, oc, btz, l(2)gl, Tm1, tsu, fs(1)K10, rl, orb, baz,
Rab6, aPKC, egl, Chc, cic, tud, Khc, lost, chic, spn-F, gt, csul, par-1, clos, IKKepsilon, DCP1, grk, tor, tsl, Ge-1, tej, lic, fs(1)h, Raf, mael,
hb, DCTN2-p50, sax, Grip128, Mer, SmD3, Rbsn-5, cuff, papi, Vps25, mon2, Ras85D, lsn, spir

GO term: anterior/posterior axis specification, embryo
The specification of the anterior/posterior axis of the embryo by the products of genes expressed maternally and genes expressed in the zygote.
Identifier: GO:0008595
Parent terms: is a embryonic axis specification; is a anterior/posterior axis specification; part of tripartite regional subdivision
Child terms with annotated genes: zygotic determination of anterior/posterior axis, embryo (24); maternal determination of anterior/posterior axis, embryo (76)
